# abolished protein localization to microtubule plus-end during mitotic interphase

Organism: Schizosaccharomyces pombe
Source: PomBase single-locus phenotype annotations

A cell phenotype observed in the vegetative growth phase of the life cycle in which the localization of a protein to one or both ends end of a microtubule does not occur during interphase of the mitotic cell cycle.

Genes whose perturbation gives this phenotype (1):
- tea2 (kinesin family plus-end directed microtubule motor Tea2): tea2-1 (amino_acid_mutation, Not assayed or wild type, microscopy) PMID:15177031; tea2delta (deletion, microscopy) PMID:15177031

Identifier: FYPO:0005817
Synonyms: abolished protein localisation to microtubule plus-end during mitotic interphase; abolished protein localization to microtubule plus end during mitotic interphase; abolished protein localization to microtubule plus-end during interphase during vegetative growth; abolished protein localization to microtubule plus-end during interphase of mitotic cell cycle; protein localization to microtubule plus-end abolished during mitotic interphase
Parent terms: is a abolished protein localization to microtubule during mitotic interphase; is a abolished protein localization to microtubule plus-end
